Disease: large congenital melanocytic nevus
Species: Drosophila melanogaster
Database: Alliance of Genome Resources disease annotations
Description: A skin disease characterized by the presence at birth of a pigmented skin lesion composed of melanocytes of more than 20 cm in projected adult diameter that has material basis in somatic mutation in the NRAS gene on chromosome 11p15.5.
Identifier: DOID:0111359
Synonyms: CMNS; congenital melanocytic nevus syndrome, somatic; congenital pigmented nevus; Giant congenital melanocytic nevus; GIANT CONGENITAL PIGMENTED NEVUS; giant pigmented hairy nevus
Parent terms: is a physical disorder; is a Skin Neoplasms; is a Pigmented Nevus
Evidence codes: IEA electronic annotation

Associated genes (1):
- Ras85D (Ras oncogene at 85D): implicated via orthology, IEA based on HRAS (Hsa), NRAS (Hsa)
